# magea6

Organism: Homo sapiens
Source: Harmonizome dataset GeneRIF Biological Term Annotations
Set type: biological term
Association: gene-biological term associations from literature-supported statements describing functions of genes
Measurement: association by literature curation

melanoma antigen family A6. This gene is a member of the MAGEA gene family. The members of this family encode proteins with 50 to 80% sequence identity to each other. The promoters and first exons of the MAGEA genes show considerable variability, suggesting that the existence of this gene family enables the same function to be expressed under different transcriptional controls. The MAGEA genes are clustered at chromosomal location Xq28. They have been implicated in some hereditary disorders, such as dyskeratosis congenita. Alternative splicing results in multiple transcript variants. [provided by RefSeq, Aug 2013] (NCBI Entrez Gene Database, 4105)

Genes (4):
- PRKAA1 (protein kinase AMP-activated catalytic subunit alpha 1)
- MAGEA12 (MAGE family member A12)
- MAGEA6 (MAGE family member A6)
- MAGEA3 (MAGE family member A3)
